Gene list: TG(16:1(9Z)/20:4(8Z,11Z,14Z,17Z)/20:4(5Z,8Z,11Z,14Z))
Species: Homo sapiens
Database: Harmonizome dataset HMDB Metabolites of Enzymes
Link: http://www.hmdb.ca/metabolites/HMDB48974
Set type: metabolite
Association: protein-metabolite associations by manual literature curation
Measurement: association by literature curation

Genes (34):
- APOA1 (apolipoprotein A1)
- APOA4 (apolipoprotein A4)
- APOA5 (apolipoprotein A5)
- APOB (apolipoprotein B)
- APOC3 (apolipoprotein C3)
- APOE (apolipoprotein E)
- CD36 (CD36 molecule (CD36 blood group))
- CEL (carboxyl ester lipase)
- CES1 (carboxylesterase 1)
- CETP (cholesteryl ester transfer protein)
- CPT1A (carnitine palmitoyltransferase 1A)
- CPT1B (carnitine palmitoyltransferase 1B)
- CPT2 (carnitine palmitoyltransferase 2)
- DGAT1 (diacylglycerol O-acyltransferase 1)
- DGAT2 (diacylglycerol O-acyltransferase 2)
- LIPA (lipase A, lysosomal acid type)
- LIPC (lipase C, hepatic type)
- LIPE (lipase E, hormone sensitive type)
- LIPF (lipase F, gastric type)
- LIPG (lipase G, endothelial type)
- LPL (lipoprotein lipase)
- MGLL (monoglyceride lipase)
- MOGAT1 (monoacylglycerol O-acyltransferase 1)
- MOGAT2 (monoacylglycerol O-acyltransferase 2)
- MOGAT3 (monoacylglycerol O-acyltransferase 3)
- MTTP (microsomal triglyceride transfer protein)
- P4HB (prolyl 4-hydroxylase subunit beta)
- PLB1 (phospholipase B1)
- PNLIP (pancreatic lipase)
- PNLIPRP1 (pancreatic lipase related protein 1)
- PNLIPRP2 (pancreatic lipase related protein 2 (gene/pseudogene))
- PNPLA3 (patatin like domain 3, 1-acylglycerol-3-phosphate O-acyltransferase)
- PNPLA4 (patatin like domain 4, phospholipase and triacylglycerol lipase)
- SLC27A1 (solute carrier family 27 member 1)
